diverticulitis of colon
Homo sapiens, Rat Genome Database disease ontology annotations

A colonic disease characterized by the formation and inflammation of diverticula within the colon wall.

Identifier: DOID:13254
Synonyms: colonic diverticular disease; colonic diverticulitis
Parent terms: is a colonic disease; is a diverticulitis; is a Colonic Diverticulosis
Evidence codes: IEP expression pattern

Genes annotated directly (2):
- CD163 (CD163 molecule): exacerbates, IEP PMID:21553154
- CD68 (CD68 molecule): severity, IEP PMID:21553154
